positive regulation of cell cycle g2/m phase transition
Homo sapiens, Harmonizome dataset GO Biological Process Annotations 2015

Any process that activates or increases the frequency, rate or extent of cell cycle G2/M phase transition. (Gene Ontology, GO_1902751)

Link: http://amigo.geneontology.org/amigo/term/GO:1902751
Set type: biological process

Genes (15):
APP BRD4 CCND1 CDC7 CDK4 DBF4B PBX1 PHOX2B RAB11A RAD51B RAD51C RCC2 SIN3A VPS4B WNT10B
